# toll-like receptor 2 signaling pathway

Organism: Gallus gallus
Source: Gene Ontology annotations
Aspect: biological process
Evidence codes: IBA biological aspect of ancestor; IEA electronic annotation; ISS sequence or structural similarity

The series of molecular signals initiated by a ligand binding to toll-like receptor 2.

Genes annotated directly (2):
- PIK3AP1 (phosphoinositide-3-kinase adaptor protein 1): involved in, ISS
- TNIP2 (TNFAIP3 interacting protein 2): involved in, IBA; IEA

Identifier: GO:0034134
Synonyms: TLR2 signaling pathway; toll-like receptor 2 signalling pathway
Parent terms: is a cell surface toll-like receptor signaling pathway
